Transcription factor: Nfkb1 (nuclear factor of kappa light polypeptide gene enhancer in B cells 1, p105)
Organism: Mus musculus
Source: TFLink, small- and large-scale evidence

Targets (1531):
1810062G17Rik, 2410002F23Rik, 9130230L23Rik, A130057D12Rik, AA474408, Aagab, Abca1, Abcb6, Abl1, Acap3, Acer2, Acin1, Acot7, Acox3, Acp5, Acta2, Actr3, Actrt3, Acvr1, Adam5, Adam9, Adamts17, Adck1, Adcy7, Adgrb1,
Adgre1, Adgrg6, Adh6b, Adipoq, Adora1, Adora2a, Adora2b, Adrb2, Aebp2, Aff1, Afg1l, Afg3l1, Agap2, Ager, Agk, Ago1, Ago3, Ago4, Agps, Agt, Ahctf1, Ahrr, Aimp1, Akap10, Akap7,
Akr1b8, Akr1c12, Akt1, Akt2, Akt3, Alas1, Alcam, Aldh16a1, Aldh3a1, Aldoa, Alg12, Alkbh5, Alox5, Als2cl, Amfr, Amh, Ampd2, Ampd3, Amz2, Ank1, Ankhd1, Ankrd13a, Ankrd2, Ankrd33b, Anp32a,
Anxa5, Ap1s2, Ap1s3, Ap2a2, Ap3s2, Apba3, Apoa1, Apobr, Apoc3, Apoe, Aqp5, Arap1, Arf4, Arfgap3, Arfgef3, Arhgap10, Arhgap12, Arhgef1, Arhgef10l, Arhgef19, Arhgef2, Arid1a, Arid5a, Ark2n, Arl5b,
Arl5c, Arl6ip4, Arl6ip6, Armc10, Armc9, Arpc5, Arpin, Artn, Asb1, Ascc2, Ascc3, Asns, Aste1, Asxl1, Atf7ip, Atg10, Atg16l2, Atl2, Atosa, Atosb, Atox1, Atp12a, Atp2b1, Atp5f1c, Atp5pb,
Atp6ap2, Atp6v0a4, Atp6v1b2, Atp9b, Atpaf2, Atr, Atrip, Atxn2l, Aup1, Axin2, Azin1, B2m, B3galnt2, B4galt6, Bach1, Banp, Barhl1, Baz1b, Bbc3, Bcl10, Bcl2, Bcl2a1a, Bcl2a1d, Bcl2l1, Bcl3,
Bcl7c, Bcorl1, Bhlhe40, Bik, Bin1, Birc2, Birc3, Birc5, Birc6, Blk, Bloc1s1, Bmal1, Bmi1, Bmp2, Bmpr2, Bms1, Bnip3, Bod1l, Boll, Bpi, Brat1, Brca1, Brd9, Btbd8, Btd,
Btk, Bzw1, C1qc, C3, Cacna1a, Cacna1e, Calcr, Camkk2, Capn5, Capn7, Caprin1, Capza2, Capzb, Casc3, Casp4, Cblb, Cbx8, Cc2d1b, Ccdc107, Ccdc122, Ccdc159, Ccdc6, Ccdc66, Ccdc71, Ccdc9,
Ccl12, Ccl2, Ccl20, Ccl22, Ccl3, Ccl5, Ccl9, Ccnd1, Ccnd3, Ccnl1, Ccny, Ccpg1, Ccr10, Ccr3, Ccr9, Ccrl2, Cct4, Cd151, Cd164, Cd38, Cd40, Cd44, Cd69, Cd7, Cd70,
Cd74, Cd80, Cd83, Cd86, Cd93, Cdc14a, Cdc20, Cdc20b, Cdc42, Cdca7, Cdh1, Cdh4, Cdk12, Cdk14, Cdk17, Cdk4, Cdk5rap1, Cdkn1a, Cds1, Cebpa, Cebpb, Cebpg, Cenpo, Cep120, Cep68,
Cep95, Ces2c, Cetn2, Cfap126, Cfap44, Cfap77, Cfb, Cflar, Cfp, Chat, Chchd1, Chd2, Chd7, Chd9, Chfr, Chkb, Chordc1, Chp1, Chpt1, Chrac1, Cimap1b, Cimap2, Cirsr, Cish, Clec4a1,
Clic4, Clk4, Cln3, Clock, Clpp, Clta, Cnih4, Cnksr3, Cnnm4, Cnot10, Cnot12, Cnrip1, Cntnap1, Cntrl, Coasy, Col18a1, Col1a1, Copg2, Coq8a, Cox18, Cpap, Cpsf4, Creb1, Creb3, Creld2,
Crybg3, Csf1, Csf2, Csgalnact2, Csnk1g1, Csrnp1, Ctbp1, Ctdspl2, Ctnna3, Ctnnb1, Ctsa, Ctu2, Cul1, Cul3, Cul4a, Cux1, Cxadr, Cxcl1, Cxcl10, Cxcl11, Cxcl13, Cxcl15, Cxcl2, Cxcl9, Cxcr5,
Cyba, Cyfip1, Cyp11a1, Cyp4v3, Cyp7a1, Cyren, Cystm1, D2hgdh, D930048N14Rik, Dab2, Dap, Dbn1, Dbp, Dchs1, Dclre1a, Dclre1c, Dcst1, Dcst2, Dcstamp, Dcun1d4, Ddb1, Ddhd1, Ddx1, Ddx54, Ddx55,
Ddx59, Deaf1, Dedd, Defb2, Degs1, Dennd10, Dennd1a, Dennd4a, Dennd4b, Denr, Dgkz, Dhfr, Dhx29, Dhx9, Dmp1, Dmtf1, Dnajc10, Dnajc12, Dock6, Drd2, Dstyk, Dtnb, Dusp1, Dusp13, Dusp2,
Dusp3, Dusp5, Dut, Dvl1, Dym, E2f3, Ebi3, Ebna1bp2, Echdc3, Echs1, Edem3, Edf1, Edn1, Eef1b2, Efcab14, Efcab9, Egfr, Egln2, Egr2, Ehd1, Eif1ad, Eif1b, Eif2ak2, Eif4a1, Eif4h,
Elf2, Elf3, Elp1, Emsy, Enc1, Endod1, Enkur, Eno2, Enoph1, Entpd8, Ep400, Epas1, Epb41, Epb42, Eps15, Erc1, Erich1, Ern1, Erp29, Esco1, Esr1, Esrp2, Esrra, Esyt2, Etv1,
Etv5, Eva1b, Exd1, Exosc7, Ext1, Fam110a, Fam20b, Fam20c, Fam221a, Fam3c, Far1, Fas, Fasl, Fbp1, Fbxl2, Fbxl3, Fbxo46, Fchsd2, Fcrl5, Fermt1, Fhad1, Flii, Flvcr1, Flywch2, Fmnl1,
Fmo4, Fn1, Fnbp4, Fndc3b, Fndc4, Folr1, Fos, Fosl2, Foxd2, Foxh1, Foxj3, Foxp1, Foxp3, Frg2f1, Frmd4b, Frmpd3, Frs3, Fth1, Fubp3, Furin, Fuz, Fzr1, Gabpb2, Gad1, Gadd45b,
Ganc, Gas7, Gatad1, Gatd1, Gbe1, Gbp5, Gbp6, Gbp9, Gclm, Gdnf, Gfi1b, Ggnbp2, Gid4, Gin1, Gipc1, Glrx, Glt8d2, Gltp, Gm10699, Gm10715, Gm10717, Gm10718, Gm10719, Gm10720, Gm10722,
Gm10800, Gm11146, Gm11168, Gm14692, Gm20390, Gm21738, Gm21981, Gm29427, Gm42669, Gm43302, Gm5475, Gm6034, Gm6658, Gm7008, Gm9949, Gmcl1, Gmeb1, Gmfg, Gmnn, Gna15, Gnaq, Gnb1, Gnb2, Gnb3, Golga5,
Golm1, Gorasp2, Gosr2, Got1, Gpatch8, Gpbp1, Gpd1l, Gpd2, Gpr132, Gpr155, Gpr19, Gpr84, Gpr85, Gpsm1, Gpx4, Gramd1a, Grap, Grid2ip, Grin1, Gripap1, Grk2, Grk3, Grk4, Grk5, Grsf1,
Gsdmd, Gstcd, Gtf2i, H1f10, H1f8, H2-T22, H4c1, Hadha, Hadhb, Hamp, Haus1, Haus2, Hbp1, Helq, Herc3, Hes1, Hexa, Hexb, Hgf, Hif1a, Hip1r, Hipk3, Hirip3, Hivep1, Hjurp,
Hmg20a, Hmgb1, Hmgcr, Hmox1, Hnrnpa2b1, Hnrnpdl, Hnrnph3, Hnrnpr, Hnrnpul1, Hpn, Hsd11b2, Hsd3b7, Hsp90ab1, Hspa5, Hspb7, Hspbap1, Htra1, Htra2, Hyal2, Icam1, Ier2, Ifi30, Ifnar1, Ifnb1, Ifng,
Ifngr2, Ifrd1, Ifrd2, Ift80, Ift81, Ift88, Igf2bp2, Igk, Igkv10-96, Igkv13-84, Ikbkb, Ikbke, Il10, Il12a, Il12b, Il12rb2, Il15, Il16, Il1a, Il1b, Il1rn, Il2, Il23a, Il27, Il27ra,
Il2ra, Il2rg, Il3ra, Il4, Il4i1, Il4ra, Il5, Il6, Il6st, Ilk, Immp2l, Ing2, Ino80d, Ino80e, Inpp5a, Inpp5k, Insyn2b, Ints12, Ipo5, Iqch, Irak1, Irak1bp1, Irak2, Irf1, Irf2,
Irf4, Irf5, Irgm1, Iscu, Ist1, Itga2b, Itga4, Itga5, Itgam, Itgb5, Itpkc, Izumo1, Jade2, Jak2, Jdp2, Jmjd1c, Jph4, Jpt1, Junb, Jund, Jup, Kansl1, Kat6a, Kat8, Katna1,
Kbtbd2, Kcnab1, Kcnd2, Kcnip2, Kcnn2, Kcnq5, Kcp, Kctd11, Kctd12, Kctd18, Kctd21, Kdm2a, Kdr, Kel, Kiaa0100, Kif23, Kif5c, Kifc3, Klc4, Klf5, Klhdc8b, Klhl12, Klhl25, Klhl28, Kmt5b,
Kmt5c, Kpna4, Kremen1, Krt19, Kxd1, Ky, Lacc1, Lancl2, Laptm4b, Larp1b, Lasp1, Lcn2, Lef1, Lgals8, Lgals9, Lgr4, Lif, Limd2, Lmbrd1, Lmna, Lpin2, Lrp11, Lrrc52, Lrrc57, Lrrc59,
Lrrfip1, Lrrk1, Ltbr, Ltc4s, Luc7l, Luzp1, Lxn, Ly96, Lyplal1, Lzts2, Mad1l1, Madcam1, Mafa, Malt1, Manba, Manbal, Map1b, Map2k2, Map3k12, Map3k7, Map3k8, Map4, Map4k2, Map4k4, Map7d1,
Mapk14, Mapk6, Mapre2, Mars1, Mars2, Maskbp3, Mast4, Mbd2, Mbp, Mcemp1, Mcub, Mdm4, Mdn1, Mef2c, Meig1, Meis1, Memo1, Mgarp, Mgat4a, Micu1, Mif4gd, Milr1, Mis18bp1, Mkrn1, Mlc1,
Mllt1, Mllt6, Mmel1, Mmp14, Mmp2, Mmp3, Mmp9, Mms19, Mnt, Moap1, Mob3b, Mob4, Mogs, Morf4l1, Mov10, Mpc1, Mpz, Mpzl1, Mrfap1, Mri1, Mrm1, Mrpl12, Mrpl17, Mrpl2, Mrpl44,
Mrps18c, Mrps22, Mrps33, Msh3, Msh6, Msx1, Mt-Cyb, Mt1, Mtco1, Mtco2, Mtf2, Mthfd1l, Mtmr14, Mtmr6, Mtnd1, Mtnd2, Mtnd5, Mtrex, Mttp, Mxd1, Myb, Myc, Mydgf, Myh9, Myl4,
Mylip, Myo19, Myoz2, N4bp2l1, N4bp3, Naa10, Nab1, Nadk, Nanos2, Nanos3, Nap1l4, Ncoa4, Ndufb9, Ndufv3, Necap2, Neil2, Nek11, Nenf, Neu2, Neurl3, Nfam1, Nfe2l1, Nfil3, Nfkb1, Nfkb2,
Nfkbia, Nfkbib, Nfkbid, Nfkbie, Nfkbiz, Nfx1, Nfyc, Ngb, Niban2, Nipsnap3b, Nkapd1, Nkx1-2, Nlk, Nlrp10, Nlrp3, Nmd3, Nme1, Nme5, Nod2, Nol3, Nol4l, Nol9, Nomo1, Nop14, Nos2,
Nos3, Nox1, Npm2, Nptn, Nqo1, Nqo2, Nr1d1, Nr1d2, Nr2f6, Nr4a3, Nrbf2, Nrf1, Nrp2, Nsdhl, Nsl1, Nsun6, Ntan1, Ntn1, Ntpcr, Nudt1, Nudt17, Nudt9, Nup153, Nup205, Nusap1,
Nvl, Oas1h, Odf2, Odr4, Oip5, Olr1, Oprd1, Or10ad1b, Or6c208, Or7g31, Or8b8, Osm, Otud4, Ovca2, Pa2g4, Pabpc1, Pacc1, Pacsin2, Pacsin3, Pafah1b3, Pag1, Pan2, Pan3, Paqr3, Parp3,
Parp4, Pax6, Pax7, Pax8, Paxip1, Pbx3, Pcdh7, Pced1a, Pcid2, Pck1, Pcmt1, Pcnx4, Pcyox1l, Pde3b, Pde4a, Pde4b, Pde4c, Pde8a, Pdk4, Pdlim5, Pdss1, Pdzk1ip1, Pea15a, Pecam1, Per1,
Per2, Pfkfb2, Pfkfb4, Pgap3, Pgghg, Pgp, Pheta1, Phex, Phf8, Phip, Phldb1, Pias3, Picalm, Pierce2, Pigg, Pigv, Pigw, Pih1d1, Pih1d2, Pik3r1, Pik3r2, Pik3r5, Pirb, Pja2, Pkd2l1,
Pla2g4a, Plau, Plaur, Plcg2, Plec, Plek, Plekhf2, Plekhg1, Plin2, Plk4, Plp2, Plppr2, Pmaip1, Pmpcb, Pnpla2, Pnrc1, Pnrc2, Pogk, Poglut1, Polr1c, Polr2a, Polr2e, Polr3e, Pomt1, Pop1,
Pou2f1, Pou2f2, Ppara, Ppargc1a, Ppcs, Ppie, Ppm1b, Ppm1d, Ppm1g, Ppp1r13l, Ppp1r14a, Ppp1r21, Ppp1r37, Ppp2r3a, Ppp3ca, Ppp4r3b, Ppp6r1, Pprc1, Ppt1, Prdm4, Prelid3a, Prex1, Prickle3, Prickle4, Prkacb,
Prkag1, Prkar1a, Prkcd, Prkci, Prmt5, Prnd, Prodh, Prpf40a, Prr12, Prxl2c, Psma6, Psme1, Psme2, Psme3ip1, Psmf1, Ptbp3, Pten, Ptger2, Ptges, Ptgr2, Ptgs1, Ptgs2, Ptpn2, Ptpn3, Ptpn4,
Ptpn6, Ptpra, Ptprj, Ptprs, Ptrhd1, Pum2, Pus3, Pusl1, Pwp1, Pwwp2a, Pwwp2b, Pxn, Pycard, Qtgal, R3hdm1, Rab11fip4, Rab11fip5, Rab28, Rab34, Rab3ip, Rab40c, Rab6a, Rabgap1, Rabgef1, Rad18,
Rad52, Rad54l2, Ralgds, Ramac, Ranbp10, Rap1gds1, Rap2c, Rapgef1, Raph1, Rarg, Rasa1, Rasgef1a, Rasgrp4, Rbck1, Rbm19, Rbm34, Rbm39, Rbm4b, Rbpj, Rc3h1, Rcbtb2, Rcl1, Rcsd1, Rdh16, Rdh5,
Rdm1, Rdx, Rel, Rela, Relb, Relt, Resp18, Rev3l, Rfc1, Rgl1, Rgs19, Rgs9, Rhbdd2, Rhoa, Rhoc, Rhog, Rida, Rimklb, Rin2, Ripk2, Ripor2, Rita1, Rlf, Rnaseh2b, Rnf111,
Rnf121, Rnf139, Rnf2, Rnf38, Rock1, Rpl22, Rps19bp1, Rps2, Rps27l, Rps5, Rps6, Rps6ka1, Rps8, Rpsa, Rrad, Rraga, Rras, Rrp1b, Rrp8, Rrp9, Rsl1, Rspry1, Rsu1, Rtel1, Rtf2,
Rtp4, S100a10, S100a3, S1pr1, Sac3d1, Sall2, Samd4, Sap30, Sart3, Sat2, Satb2, Saxo2, Scp2, Scrn3, Sdc1, Sdc4, Sde2, Sdhc, Sec23b, Sec24a, Sele, Selenok, Selenop, Selp, Sema4a,
Sema4d, Septin8, Septin9, Serf2, Serhl, Serpinb9, Sertad2, Sesn2, Setd5, Setx, Sf3b1, Sfi1, Sfpq, Sfr1, Sfswap, Sgo1, Sh2b3, Sh2d3c, Sh3glb1, Sh3yl1, Shc1, Shh, Sik3, Sin3a, Sipa1l3,
Sirt1, Sirt2, Sirt6, Six5, Skil, Slain2, Slamf9, Slc11a1, Slc12a4, Slc15a3, Slc17a5, Slc1a2, Slc25a10, Slc25a19, Slc25a54, Slc26a6, Slc29a2, Slc2a1, Slc2a4, Slc30a1, Slc30a3, Slc30a7, Slc35a3, Slc39a13, Slc39a4,
Slc44a3, Slc49a4, Slc68a1, Slc68a2, Slc9a8, Slf2, Smad2, Smad3, Smad5, Smarcd3, Smc4, Smg1, Smim5, Smim7, Smoc1, Smpx, Sms, Snd1, Snx5, Socs1, Socs3, Sod1, Sod2, Sox6, Sox9,
Sp100, Spaca6, Specc1, Spice1, Spred1, Sptan1, Sqle, Src, Srcap, Srd5a3, Srebf1, Srgap2, Srrm2, Srsf4, Srsf9, Ssb, Ssh2, St6galnac6, St7, Stag3, Stard10, Stard9, Stat1, Stat3, Stau1,
Stau2, Stk10, Stk11, Stk11ip, Stk39, Stom, Stx11, Stxbp1, Sucnr1, Sufu, Sugt1, Sun2, Svil, Syncrip, Synpo, Sys1, Taco1, Tada1, Taf3, Tagap, Tal1, Tanc2, Tank, Taok3, Tapbp,
Tarbp2, Tas1r1, Tas2r140, Tatdn1, Tatdn3, Tbc1d1, Tbc1d22b, Tbck, Tbxa2r, Tcea2, Tceal7, Tcf4, Tcirg1, Tcta, Tec, Terf2, Tert, Tet2, Tet3, Tex10, Tex264, Tfe3, Tgfb1, Tgif1, Thap1,
Thnsl1, Thrb, Ticam2, Tigd2, Timp3, Tiparp, Tjap1, Tkfc, Tlcd1, Tln1, Tlr2, Tlr4, Tlr9, Tm2d2, Tm9sf3, Tmcc1, Tmco6, Tmed1, Tmem116, Tmem135, Tmem164, Tmem168, Tmem184b, Tmem19, Tmem217,
Tmem38a, Tmem42, Tmem80, Tmem87b, Tmie, Tnf, Tnfaip2, Tnfaip3, Tnfaip8l1, Tnfrsf25, Tnfrsf4, Tnfsf13b, Tnfsf15, Tnip1, Tnip3, Tnks2, Tnpo1, Tob2, Togaram1, Togaram2, Tor1aip1, Tor1aip2, Tor3a, Tor4a, Tpbg,
Tpk1, Tpr, Tra2a, Tra2b, Trabd, Tradd, Traf1, Traf3, Trappc3, Trappc8, Trbv12-1, Trem1, Trex1, Trgc1, Trim29, Trim63, Trip13, Trip4, Trmt10a, Troap, Trp53, Tsc1, Tsc22d1, Tsc22d4, Tsn,
Tsnax, Tsnaxip1, Tspan4, Tssk6, Ttc17, Ttc19, Ttc33, Ttc39b, Ttc9c, Ttk, Ttl, Tufm, Twf2, Twist1, Txn2, Uap1, Ubac2, Ube2d3, Ube2e2, Ube2e3, Ube2h, Ube2m, Ube2q1, Ubl7, Ubp1,
Ubr4, Ubtd1, Ubxn11, Ubxn2a, Uck2, Ufl1, Ugcg, Ulbp3, Ulk1, Unc119, Upf3a, Upp1, Uqcr11, Urah, Urb1, Usp15, Usp19, Usp25, Usp35, Usp42, Usp43, Usp49, Uspl1, Utp3, Vamp4,
Vapa, Vcam1, Vcan, Vegfa, Vegfc, Vim, Vps35l, Vwa8, Wap, Wars1, Washc5, Wdfy1, Wdr25, Wdr26, Wdr4, Wdr70, Wdr77, Wdtc1, Wee1, Wiz, Wrap53, Wrnip1, Wt1, Wwox, Xbp1,
Xiap, Xndc1, Xntrpc, Xpo6, Xrn2, Yipf2, Yipf3, Ypel5, Ythdf2, Yy1, Zbtb1, Zbtb10, Zbtb20, Zbtb21, Zbtb25, Zbtb26, Zbtb3, Zbtb6, Zbtb7b, Zc3h10, Zc3h12a, Zc3h12c, Zcchc4, Zdhhc15, Zdhhc20,
Zdhhc3, Zeb1, Zfand2a, Zfp1006, Zfp143, Zfp280d, Zfp287, Zfp354c, Zfp367, Zfp40, Zfp410, Zfp429, Zfp446, Zfp580, Zfp593, Zfp608, Zfp768, Zfp799, Zfp800, Zfp866, Zfp91, Zfp948, Zfyve27, Zic4, Zkscan17,
Zmiz2, Zmym6, Zmynd12, Znrf1, Zranb3, Zzz3
